Organism: Sus scrofa
Source: Gene Ontology annotations
Aspect: cellular component
Evidence codes: IEA electronic annotation

Genes annotated directly (1):
- SMAD2: part of, IEA

GO term: homomeric SMAD protein complex
A protein complex composed of a single type of SMAD family proteins. In the absence of Smad4, phosphorylation of R-SMADs results in their homotrimerization. However, these complexes do not appear to import into the nucleus and are assumed to be transcriptionally inactive.
Identifier: GO:0071142
Parent terms: is a SMAD protein complex; part of cytoplasm
